Gene list: PMC7937875 F7
Species: Homo sapiens
Database: Enrichr library PFOCR Pathways 2023
Study: PMC7937875
Set type: genes read from a pathway figure of a published paper
Resource: https://pfocr.wikipathways.org/

Genes (28):
- A2M (alpha-2-macroglobulin)
- ADAMTS2 (ADAM metallopeptidase with thrombospondin type 1 motif 2)
- AGT (angiotensinogen)
- APCS (amyloid P component, serum)
- B2M (beta-2-microglobulin)
- C2 (complement C2)
- CFH (complement factor H)
- FGA (fibrinogen alpha chain)
- FGB (fibrinogen beta chain)
- FGG (fibrinogen gamma chain)
- GSN (gelsolin)
- HSPG2 (heparan sulfate proteoglycan 2)
- IL6 (interleukin 6)
- LRG1 (leucine rich alpha-2-glycoprotein 1)
- LYVE1 (lymphatic vessel endothelial hyaluronan receptor 1)
- PPBP (pro-platelet basic protein)
- S100A9 (S100 calcium binding protein A9)
- SAA4 (serum amyloid A4, constitutive)
- SELL (selectin L)
- SERPINA3 (serpin family A member 3)
- SERPINA3C
- SERPINA3K
- SERPINA3M
- SERPINA3N
- SGK1 (serum/glucocorticoid regulated kinase 1)
- SPP1 (secreted phosphoprotein 1)
- TIMP1 (TIMP metallopeptidase inhibitor 1)
- VCAM1 (vascular cell adhesion molecule 1)
